Organism: Mus musculus
Source: MSigDB 2026.2.Mm, GO biological process

Members (8):
Ank, Calhm1, Calhm2, Calhm3, Calhm6, Cd47, P2rx7, Slc17a9

Set: GOBP_ATP_EXPORT
ATP export
Exact source: GO:1904669
